Organism: Homo sapiens
Source: Harmonizome
SNP-phenotype associations curated by ClinVar users from various sources

## Lung cancer
A respiratory system cancer that is located_in the lung. (Human Disease Ontology, DOID_1324)
Genes: PPP2R1B

## Deafness, autosomal recessive 61
Genes: SLC26A5

## Kabuki syndrome 2
Genes: KDM6A

## Long QT syndrome 12
Genes: SNTA1

## CONGENITAL DISORDER OF GLYCOSYLATION, TYPE Iw
Genes: STT3A

## Brugada syndrome
A heart conduction disease that is characterized by abnormal electrocardiogram (ECG) findings and an increased risk of sudden cardiac death. (Human Disease Ontology, DOID_0050451)
Genes: CACNA1C, SCN5A

## Primary autosomal recessive microcephaly 5
Genes: ASPM

## METHYLMALONIC ACIDURIA, mut(-) TYPE
An organic acidemia that involves an accumulation of methylmalonic acid in the blood. (Human Disease Ontology, DOID_14749)
Genes: MMUT

## Stickler syndrome, type 4
Genes: COL9A1

## Ataxia, spastic, 2, autosomal recessive
Genes: KIF1C

## Osler hemorrhagic telangiectasia syndrome
An autosomal dominant disease characterized by the presence of multiple arteriovenous malformations that lack intervening capillaries and result in direct connections between arteries and veins. (Human Disease Ontology, DOID_1270)
Genes: ENG

## Juvenile polyposis/hereditary hemorrhagic telangiectasia syndrome
Genes: SMAD4

## Immunodeficiency 22
Genes: LCK

## Surfactant metabolism dysfunction, pulmonary, 5
Genes: CSF2RB

## Yakut short stature syndrome
An autosomal recessive disease characterized by dwarfism, facial dysmorphia and skeletal abnormalities. (Human Disease Ontology, DOID_0060241)
Genes: CUL7

## Meckel syndrome type 3
Genes: TMEM67

## Coffin-Lowry syndrome
OMIM mapping confirmed by DO. [SN]. (Human Disease Ontology, DOID_3783)
Genes: RPS6KA3

## Congenital muscular dystrophy-dystroglycanopathy with mental retardation, type B1
Genes: POMT1

## Potassium aggravated myotonia
Potassium-aggravated myotonia (PAM) is a muscular channelopathy presenting with a pure myotonia dramatically aggravated by potassium ingestion, with variable cold sensitivity and no episodic weakness. This group includes three forms: myotonia fluctuans, myotonia permanens, and acetazolamide-responsive myotonia (see these terms). (Orphanet Rare Disease Ontology, Orphanet_612)
Genes: SCN4A

## Myopia 23, autosomal recessive
Genes: LRPAP1

## Fibrosis of extraocular muscles, congenital, 1
Genes: KIF21A

## Early myoclonic encephalopathy
Genes: SLC25A22

## Charcot-Marie-Tooth disease, dominant intermediate b, with neutropenia
Genes: DNM2

## Lipodystrophy, congenital generalized, type 3
Genes: CAV1

## Congenital myotonia, autosomal dominant form
Genes: CLCN1

## Parkinson disease 9
Genes: ATP13A2

## Angelman syndrome
OMIM mapping confirmed by DO. [SN]. (Human Disease Ontology, DOID_1932)
Genes: UBE3A

## Visceral myopathy
Genes: ACTG2

## Corneal fragility keratoglobus, blue sclerae AND joint hypermobility
Genes: ZNF469

## Ectodermal dysplasia-syndactyly syndrome 1
Genes: NECTIN4


Collection: ClinVar Gene-Phenotype Associations
